# sensory neuron

Organism: Danio rerio
Source: Alliance of Genome Resources curated wild-type expression
Aspect: zebrafish anatomy

Genes expressed here (9):
- isl2a (ISL LIM homeobox 2a): (Larval:Protruding-mouth, RNA in situ) PMID:27418670
- adgrb1a (adhesion G protein-coupled receptor B1a): (Hatching:Long-pec, RNA in situ)
- trpv1 (transient receptor potential cation channel, subfamily V, member 1): (Pharyngula:Prim-5, RNA in situ) PMID:23943873
- calb2a (calbindin 2a): (Hatching:Long-pec, RNA in situ); (Larval:Protruding-mouth, RNA in situ); 1 more
- calb2b (calbindin 2b): (Adult, immunohistochemistry) PMID:17618610
- gria1a (glutamate ionotropic receptor AMPA type subunit 1a): (Larval:Protruding-mouth, RNA in situ) PMID:18224707
- gria1b (glutamate ionotropic receptor AMPA type subunit 1b): (Larval:Protruding-mouth, RNA in situ) PMID:18224707
- ompb (olfactory marker protein b): (Hatching:Long-pec, RNA in situ) PMID:17013923; (Adult, RNA in situ) PMID:17013923
- gria2b (glutamate ionotropic receptor AMPA type subunit 2b): (Larval:Protruding-mouth, RNA in situ) PMID:18224707

Further genes annotated to more specific terms (109):
alcama alcamb bicd1a cacna1ab cacnb3a cacnb3b cadm2a cadm3 camkvb cartl cbfb cckb cers1 chrna2a chrna6 chrnb2bl ckbb clstn1 clstn2a cntn1a cntn2 cxcr4b dla dlb dld
dlx3b dpysl2b dpysl3 dpysl4 drgx elavl3 eml2 entpd3 etv4 fam53b fgf13a flot1a flot2a gpm6ab htr2cl1 inafm2 insm1a insm1b irx4a isl1a isl2b kcng4a kitb klc4 lrrk2
mafba maptb mmp25b mnx1 mpz myf6 neurod1 neurog1 ngfra nol4lb nrxn2a ntrk1 ntrk2a ntrk3a olfm1b p2rx2 p2rx3a p2rx3b p2rx8 pafah1b1a pcdh18b piezo2b pigk pitx2 plcb3
plxna4 pnx prdm1a prnprs3 ptprdb ptprfa ptprfb runx1 runx3 sb:cb979 scn1ba scn1laa scn8aa scn8ab scrt2 ssbp3a stmn2a stmn2b syn2a syn2b syn3 tbx2b tfap2a tlx2 tlx3a
tlx3b tmem163a tmem59l tppp2 trarg1a trpa1b trpc4a trpm7 wu:cegs2576

Identifier: ZFA:0009053
Parent terms: is a afferent neuron
Child terms with annotated genes: trigeminal sensory neuron (6); Rohon-Beard neuron (111)
